Organism: Homo sapiens
Source: Gene Ontology annotations
Aspect: molecular function
Evidence codes: IMP mutant phenotype

Genes annotated directly (1):
- SCN5A (sodium voltage-gated channel alpha subunit 5): enables, IMP PMID:18065446

GO term: voltage-gated sodium channel activity involved in bundle of His cell action potential
Enables the transmembrane transfer of a sodium ion by a voltage-gated channel through the plasma membrane of a bundle of His cardiac muscle cell contributing to the depolarization phase of an action potential. A voltage-gated channel is a channel whose open state is dependent on the voltage across the membrane in which it is embedded.
Identifier: GO:0086061
Synonyms: voltage-gated sodium channel activity involved in bundle of His cardiac muscle cell action potential
Parent terms: is a voltage-gated sodium channel activity involved in cardiac muscle cell action potential
